# PABPC4 K562

Organism: Homo sapiens
Source: ENCODE eCLIP, as collected in the RBP Gene Set Collection v1.0
Content: genes whose RNA carries reproducible eCLIP peaks of the protein in the named cell line

Bound RNAs (2271):
AAMP, AARS1, ABCB8, ABCF1, ABCF2, ABCF2-H2BK1, ABCF3, ABHD14A-ACY1, ABHD14B, ABHD16A, ABT1, ACADVL, ACBD6, ACIN1, ACO2, ACOT7, ACP1, ACSL3, ACSM3, ACTB, ACTG1, ACTL6A, ACTN4, ACTR1A, ACTR2,
ACTR6, ACY1, ADAMTSL4, ADAR, ADD2, ADH5, ADIPOR1, ADK, ADRM1, AGO2, AGPAT1, AGPAT3, AGRN, AHCY, AHCYL1, AHSA1, AHSP, AK6, AKAP1, AKAP8L, AKR1A1, AKR7A2, ALAS2, ALDH18A1, ALDH1A2,
ALDOA, ALDOC, ALG3, ALG8, ALKBH5, ALKBH7, ALYREF, AMFR, ANAPC11, ANAPC16, ANAPC5, ANGPT1, ANKRD13D, ANKRD52, ANP32A, ANP32B, ANP32E, ANTKMT, ANXA1, ANXA2, ANXA5, AP1S1, AP2A1, AP2B1, AP2M1,
AP2S1, APEH, APEX1, APEX2, APH1A, APLP2, APOBEC3C, APOC1, APOE, APRT, AQP3, ARF1, ARF5, ARFGAP2, ARFRP1, ARG2, ARHGAP4, ARHGDIA, ARHGDIB, ARHGEF1, ARID1A, ARID1B, ARID3A, ARL10, ARL2,
ARL2-SNX15, ARL6IP1, ARL6IP4, ARPC1A, ARPC1B, ARPC2, ARPC3, ARPC4, ARPC4-TTLL3, ARPC5, ARPC5L, ASB13, ASF1B, ASH2L, ASIC4, ASNS, ATAD3A, ATAD3B, ATF4, ATF5, ATF6B, ATG2A, ATG3, ATG4D, ATP13A1,
ATP1A1, ATP1B3, ATP2A2, ATP2A3, ATP5F1B, ATP5F1D, ATP5F1E, ATP5IF1, ATP5MC1, ATP5MC2, ATP5MC3, ATP5ME, ATP5MF, ATP5MF-PTCD1, ATP5MG, ATP5MJ, ATP5MK, ATP5PD, ATP5PF, ATP5PO, ATP6AP1, ATP6V0B, ATP6V0C, ATP6V0D1, ATP6V0E1,
ATP6V1F, ATP6V1G1, ATP6V1G2-DDX39B, ATP6V1H, ATRAID, ATXN10, ATXN2, ATXN2L, ATXN7L3B, AUP1, AURKA, AURKAIP1, AURKB, B2M, B3GALT1-AS1, B3GAT3, BABAM1, BACC1, BAD, BAG5, BAG6, BAX, BAZ2A, BBLN, BCAP31,
BCAT1, BCAT2, BCKDHA, BCL2L1, BCL2L2, BCL2L2-PABPN1, BCL7C, BCORL1, BCYRN1, BHLHE40, BIRC5, BLCAP, BLOC1S1, BLTP2, BLVRA, BLVRB, BNIP2, BNIP3L, BOP1, BRD2, BRD3, BRD4, BRD8, BRI3, BRI3BP,
BRK1, BRMS1, BRPF3, BSDC1, BSG, BST2, BTG1, BTK, BUB3, BUD23, BUD31, BZW2, C11orf24, C11orf58, C11orf68, C11orf98, C12orf57, C17orf58, C17orf75, C19orf47, C19orf48P, C19orf53, C1D, C1QBP, C6orf62,
C9orf78, CA1, CALM1, CALM2, CALM3, CALR, CALU, CANT1, CANX, CAP1, CAPN1, CAPNS1, CAPRIN1, CAPZA1, CAPZB, CARHSP1, CARM1, CARS1, CASP2, CAT, CAVIN1, CBFA2T3, CBLL1, CBX4, CBX5,
CCDC106, CCDC124, CCDC28B, CCDC47, CCDC71L, CCDC85B, CCDC9, CCNA2, CCNB1, CCNB2, CCNC, CCND2, CCND3, CCNF, CCNG1, CCNI, CCNK, CCNY, CCT2, CCT3, CCT4, CCT5, CCT6A, CCT7, CCT8,
CD151, CD2AP, CD320, CD52, CD59, CD63, CD81, CDC123, CDC20, CDC25A, CDC25B, CDC27, CDC37, CDC42, CDC45, CDCA3, CDCA8, CDK1, CDK12, CDK16, CDK2, CDK2AP1, CDK2AP2, CDK5, CDK6,
CDKN1B, CDKN1C, CDKN3, CDT1, CEBPB, CEBPZOS, CELF1, CENPB, CENPH, CENPS, CENPS-CORT, CENPU, CENPW, CENPX, CERS2, CERS5, CES2, CETN2, CFAP298, CFAP298-TCP10L, CFAP97, CFL1, CHCHD1, CHCHD10, CHCHD2,
CHCHD3, CHD4, CHIC2, CHID1, CHKA, CHLSN, CHMP1A, CHMP2A, CHMP4B, CHP1, CHST2, CHTF8, CHURC1, CHURC1-FNTB, CIAO2A, CIAO2B, CIB1, CISD3, CISH, CIZ1, CKAP5, CKB, CKS2, CLASRP, CLIC1,
CLIC2, CLIC4, CLPP, CLPTM1, CLTA, CLTC, CMAS, CMBL, CMIP, CMPK1, CMTM6, CMTR1, CNBP, CNIH1, CNIH4, CNOT10, CNOT11, CNOT12, CNPY2, COLGALT1, COMT, COPA, COPB1, COPB2, COPE,
COPG1, COPS2, COPS4, COPS6, COPZ1, COQ8A, CORO1B, CORO1C, CORO7-PAM16, COTL1, COX14, COX4I1, COX5A, COX5B, COX6A1, COX6B1, COX6C, COX7A2, COX7A2L, COX7B, COX7C, COX8A, COXFA4, CPED1, CPNE1,
CPOX, CREB3, CREB3L1, CREB3L2, CREG1, CRK, CRTAP, CS, CSDE1, CSK, CSNK1E, CSNK1G2, CSNK2A1, CSNK2B, CSRP1, CST3, CSTF1, CTAG2, CTC1, CTCFL, CTDSPL, CTNNB1, CTPS1, CTSB, CTSD,
CTSH, CTSL, CTSZ, CTTN, CUEDC2, CUL2, CUTA, CUX1, CXXC5, CYB561, CYB561A3, CYB5B, CYB5R3, CYBA, CYC1, CYRIB, CYSTM1, DAD1, DAGLB, DANCR, DAP, DARS1, DAZAP1, DAZAP2, DBI,
DBN1, DCAF15, DCAF16, DCAF17, DCAF7, DCTD, DCTN2, DCTN4, DCTPP1, DCUN1D5, DCXR, DDAH2, DDB1, DDIT4, DDOST, DDT, DDX1, DDX21, DDX39B, DDX3X, DDX46, DDX49, DDX5, DDX54, DDX6,
DEDD2, DEGS1, DENND1A, DERL1, DERPC, DFFA, DGCR2, DGCR6L, DGKZ, DGUOK, DHCR24, DHPS, DHRS11, DHRS2, DHRS3, DHX36, DHX9, DIABLO, DIP2B, DKC1, DLGAP5, DLK1, DMAC1, DMTN, DNAAF5,
DNAJA1, DNAJB6, DNAJC11, DNAJC7, DNM2, DNPH1, DOHH, DPM2, DPM3, DPP3, DPP7, DRAP1, DSCR8, DSTN, DUS1L, DUSP9, DUT, DVL2, DYNC2I1, DYNC2I2, DYNLL1, DYNLL2, DYNLRB1, EBP, ECH1,
ECHS1, ECI1, ECI2, EDEM1, EDF1, EED, EEF1A1, EEF1AKMT4, EEF1AKMT4-ECE2, EEF1B2, EEF1D, EEF1E1, EEF1E1-BLOC1S5, EEF1G, EEF2, EFTUD2, EGFL7, EHMT2, EI24, EID1, EIF1, EIF1B, EIF2AK1, EIF2B2, EIF2B3,
EIF2S2, EIF2S3, EIF3B, EIF3D, EIF3E, EIF3F, EIF3G, EIF3H, EIF3I, EIF3K, EIF3L, EIF4A3, EIF4EBP1, EIF4EBP2, EIF4G1, EIF4G2, EIF5, EIF5A, EIF5B, EIF6, ELF1, ELOB, ELOC, ELOF1, ELOVL1,
ELOVL5, ELP5, EMC3, EMC4, EMD, EML2, EMP3, ENDOG, ENO1, ENO2, ENSA, ENY2, EPB41, EPHB4, EPN1, EPRS1, ERCC1, ERCC2, ERF, ERGIC1, ERGIC2, ERGIC3, ERH, ERI3, ERLEC1,
ERP29, ESD, ESRRA, ESS2, ESYT1, ETFA, ETFB, EWSR1, EXOC4, EXOSC3, EXOSC4, EXOSC5, EXOSC6, EZH2, EZR, FAAP20, FADS1, FAH, FAHD1, FAHD2B, FAM120A, FAM162A, FAM168B, FAM171A2, FAM174C,
FAM178B, FAM209A, FAM216A, FAM89A, FANCD2, FANCI, FARSA, FARSB, FASN, FASTKD4, FBH1, FBL, FBXL19, FBXL5, FBXO16, FBXO42, FBXO45, FBXW5, FDFT1, FDPS, FECH, FERMT3, FGD5-AS1, FGFR3, FGFRL1,
FH, FHL3, FIS1, FIZ1, FKBP2, FKBP4, FKBP8, FLII, FLNA, FLNC, FLOT1, FLOT2, FN3K, FOXM1, FPGS, FSCN1, FSCN3, FTH1, FTL, FTSJ3, FUBP3, FUCA2, FUNDC2, FURIN, FUS,
FXR1, FXYD5, FYTTD1, G3BP1, G3BP2, G6PC3, G6PD, GAB2, GABARAP, GADD45GIP1, GAGE1, GAL, GALE, GALK1, GALNT12, GALNT7, GAMT, GANAB, GAPDH, GAR1, GARS1, GART, GAS5, GATA1, GATA2,
GATD1, GCHFR, GCN1, GDE1, GDI2, GEMIN7, GET3, GET4, GGA2, GGA3, GHITM, GID8, GLB1, GLE1, GLG1, GLO1, GLRX5, GLUL, GMNN, GNAI2, GNAI3, GNAS, GNB1, GNB1L, GNB2,
GNG5, GOLGA2, GOLGA7, GOSR1, GOT2, GP1BB, GPAA1, GPATCH4, GPI, GPS1, GPX4, GRB10, GRB2, GRINA, GRIPAP1, GRK2, GRN, GSE1, GSPT1, GSR, GSTK1, GSTM4, GSTO1, GSTP1, GTF2F1,
GTF2H4, GTF2H5, GTF3A, GTF3C2, GTPBP4, GTSF1, GUK1, GUSB, GYPC, H1-10, H1-2, H2AC25, H2AX, H2AZ1, H2AZ2, H2BC4, H3-3B, HACD3, HADHA, HADHB, HAT1, HAUS1, HAX1, HBA1, HBA2,
HBD, HBE1, HBG1, HBG2, HBM, HBZ, HCFC1, HCFC1R1, HDAC1, HDAC2, HDAC6, HDAC7, HDDC2, HDGF, HDLBP, HEBP2, HECTD1, HEMGN, HGH1, HGS, HHEX, HIC2, HIGD2A, HINT1, HK1,
HLTF, HMBS, HMCES, HMGA1, HMGB2, HMGCS1, HNRNPA0, HNRNPA2B1, HNRNPC, HNRNPD, HNRNPH1, HNRNPH3, HNRNPK, HNRNPM, HNRNPR, HNRNPUL1, HNRNPUL2, HNRNPUL2-BSCL2, HOOK2, HOXB7, HOXB9, HPCAL1, HS3ST3A1, HSBP1, HSD17B10,
HSD17B8, HSF1, HSP90AA1, HSP90AB1, HSP90B1, HSPA1A, HSPA1B, HSPA4, HSPA5, HSPA9, HSPB1, HSPBP1, HSPD1, HSPG2, HTATSF1, HUWE1, HYOU1, HYPK, IARS2, ICAM4, ICAM5, ID1, ID3, IDH1, IDH2,
IDH3A, IDH3B, IER2, IER5, IFITM1, IFITM2, IFITM3, IFNAR2-IL10RB, IGBP1, IGF2, IGF2BP1, IGF2BP3, IGFBP4, IL10RB, IL4I1, ILF2, ILF3, ILRUN, IMMT, IMP3, IMP4, IMPDH2, IMPG1, INO80E, INSIG1,
INTS11, IPO7, IPO9, IRAK1, IRF2BP1, IRF2BP2, IRF3, ISG20L2, ISOC2, ISYNA1, ITGA5, ITM2A, JAGN1, JPT1, JPT2, JTB, JUN, JUP, KANSL2, KARS1, KAT5, KAT6A, KAT8, KCMF1, KCNH2,
KCTD15, KCTD20, KDELR1, KDELR2, KDM1A, KDM2A, KDM4C, KDM5C, KEAP1, KEL, KGD4, KHDRBS1, KHSRP, KIAA2013, KIF22, KIF2C, KIF5B, KIFC1, KLF1, KLF16, KLF6, KLHDC3, KLHL21, KLK1, KMT2B,
KMT2D, KMT5A, KPNA6, KPNB1, KRAS, KRT10, KRT18, KRT19, KRT8, KRTCAP2, KTN1, KXD1, KYAT3, LAGE3, LAMA5, LAMP1, LAMTOR1, LAMTOR4, LAMTOR5, LAPTM4A, LAPTM4B, LAPTM5, LARP1, LASP1, LBHD1,
LBR, LCP1, LDHA, LDHB, LENG8, LGALS1, LIG1, LIMK1, LINC00339, LINC01029, LINC01610, LLGL1, LMAN2, LMNA, LMNB1, LMO4, LRPAP1, LRPPRC, LRRC41, LRRC59, LRRC61, LRRFIP2, LSM12, LSM2, LSM3,
LSM4, LSM5, LSM6, LSM7, LSM8, LSR, LTAP1, LTBP4, LUC7L2, LY6E, LY6G5B, LYL1, LYN, LYRM4, LYRM7, MACROH2A1, MAD2L2, MAEA, MAFG, MAGEA1, MAGEA3, MAGEB2, MAGEC2, MAGOH, MAGT1,
MALSU1, MAMDC4, MAN2A2, MAN2B1, MAN2C1, MANF, MAP2K2, MAP2K5, MAP4, MAP4K4, MAP7D1, MAPK1, MAPK3, MAPK8, MAPRE3, MARCHF6, MARCHF7, MARCKSL1, MARK2, MARK4, MARS1, MATR3, MAZ, MBD3, MBNL1,
MBOAT7, MCL1, MCM3, MCM4, MCM5, MCM6, MCM7, MCRIP1, MCRIP2, MCRS1, MCTS1, MDC1, MDH1, MDH2, MDK, MEA1, MECR, MED13L, MED15, MEIOB, MEPCE, MESD, METRN, METTL26, MEX3D,
MFGE8, MFSD2B, MGAT1, MGAT4B, MGST3, MICOS10, MICOS10-NBL1, MICOS13, MIDN, MIEF1, MIEN1, MIER1, MIER2, MIF, MIIP, MIR639, MIR7705, MIS18A, MIX23, MKNK2, MLEC, MLF2, MLXIP, MMADHC, MMGT1,
MMP24OS, MND1, MORF4L2, MPC1, MPC2, MPDU1, MPG, MPP1, MPST, MRFAP1, MRFAP1L1, MRFAP1L2, MRPL11, MRPL12, MRPL13, MRPL14, MRPL16, MRPL18, MRPL2, MRPL20, MRPL21, MRPL27, MRPL28, MRPL33, MRPL37,
MRPL38, MRPL4, MRPL40, MRPL41, MRPL47, MRPL48, MRPL51, MRPL52, MRPL58, MRPL9, MRPS12, MRPS14, MRPS16, MRPS18A, MRPS18B, MRPS2, MRPS21, MRPS23, MRPS24, MRPS25, MRPS33, MRPS34, MRPS6, MRPS7, MRS2,
MRTO4, MSH2, MSMO1, MSN, MT1X, MT2A, MTA1, MTA2, MTCH1, MTCH2, MTF2, MTFR1, MTFR1L, MTHFD1, MTHFD2, MTHFS, MTMR12, MTPN, MTREX, MTSS2, MVD, MXI1, MYADM, MYBBP1A, MYCBP,
MYDGF, MYEOV, MYH9, MYL12A, MYL12B, MYL4, MYL6, MYL6B, MYLIP, MZT1, MZT2A, MZT2B, N4BP1, NAA10, NACA, NADK, NAE1, NAGA, NANS, NAP1L1, NAPA, NARF, NAXE, NBAS, NBL1,
NCAPD2, NCAPG2, NCAPH2, NCLN, NCOR2, NDFIP1, NDRG2, NDUFA1, NDUFA10, NDUFA11, NDUFA13, NDUFA2, NDUFA3, NDUFA5, NDUFA7, NDUFA8, NDUFAB1, NDUFAF8, NDUFB10, NDUFB11, NDUFB2, NDUFB3, NDUFB5, NDUFB6, NDUFB7,
NDUFB8, NDUFB9, NDUFC2, NDUFC2-KCTD14, NDUFS2, NDUFS3, NDUFS5, NDUFS6, NDUFS7, NDUFS8, NDUFV1, NDUFV2, NDUFV3, NECAB3, NECTIN2, NEDD8, NEDD8-MDP1, NELFB, NELFE, NENF, NFATC3, NFE2, NFE4, NFIA, NFIC,
NFIL3, NFKBIA, NFKBIL1, NFU1, NHERF1, NHERF2, NHP2, NICOL1, NIP7, NIPSNAP2, NLN, NME1, NME1-NME2, NME2, NME4, NMT1, NMU, NOC2L, NOL11, NOL7, NONO, NOP10, NOP16, NOP53, NOP56,
NPEPPS, NPM1, NPM3, NR1H2, NR2F6, NR6A1, NRDC, NSFL1C, NSMCE1, NSUN2, NSUN5, NT5C, NT5DC2, NTMT1, NUBP2, NUCB1, NUCKS1, NUCLEOLIN, NUDC, NUDCD3, NUDT1, NUDT16L1, NUDT3, NUFIP2, NUMA1,
NUP107, NUP153, NUP155, NUP210, NUP214, NUP62, NUTF2, OAT, OAZ1, OAZ2, OCIAD1, ODC1, OGFOD1, OIP5-AS1, OOEP, OR51B5, ORC1, OSBP2, OST4, OSTC, OTUB1, OXA1L, P2RX1, P2RY1, P4HA1,
P4HB, PA2G4, PABPC1, PABPC4, PABPN1, PACS1, PAGE5, PAGR1, PAIP2, PAK1IP1, PAK2, PAK4, PAM16, PAPSS1, PARK7, PARP1, PARVB, PASD1, PATZ1, PBK, PCBP2, PCBP4, PCLAF, PCMT1, PCNA,
PDAP1, PDCD10, PDCD2, PDCD6, PDCD6-AHRR, PDCD6IP, PDHA1, PDIA3, PDIA4, PDIA6, PDLIM1, PDLIM4, PDLIM7, PDS5A, PDXP, PEBP1, PER3, PES1, PET100, PEX11B, PEX19, PFDN4, PFDN5, PFDN6, PFKL,
PFKM, PFKP, PFN1, PGAM1, PGAM5, PGD, PGK1, PGLS, PGRMC2, PHACTR1, PHB2, PHF19, PHF2, PHF20, PHF23, PHF5A, PHGDH, PHKA2, PHLDA2, PHPT1, PICALM, PIEZO1, PIGT, PIGY, PIH1D1,
PIK3CB, PIM1, PIM2, PIN1, PINK1-AS, PIP4K2A, PITHD1, PITRM1, PITX1, PKM, PKMYT1, PKN1, PKP3, PLCB3, PLCD1, PLCG1, PLD3, PLEKHB2, PLIN3, PLK1, PLOD1, PLOD3, PLP2, PMAIP1, PMPCA,
PNN, PNPLA2, POLA1, POLD1, POLD2, POLD4, POLDIP2, POLG, POLR1D, POLR1E, POLR1F, POLR2A, POLR2C, POLR2E, POLR2F, POLR2G, POLR2J, POLR2K, POLR2L, POLR3D, POLR3GL, POLR3K, POMGNT1, POMP, POR,
POU2F1, PPDPF, PPFIA3, PPHLN1, PPIA, PPIB, PPID, PPIF, PPIH, PPIL1, PPIL2, PPM1F, PPM1G, PPP1CA, PPP1CB, PPP1CC, PPP1R11, PPP1R14A, PPP1R14B, PPP1R15A, PPP1R35, PPP1R8, PPP1R9B, PPP2R1A, PPP2R2A,
PPP2R5A, PPP2R5D, PPP4C, PPP4R3B, PPP5C, PPP6R1, PQBP1, PRAME, PRCC, PRDX1, PRDX2, PRDX3, PRDX4, PRDX5, PRDX6, PRELID1, PREP, PRG2, PRKAB1, PRKACA, PRKAR2A, PRKAR2B, PRKCB, PRKCD, PRKCSH,
PRKDC, PRMT1, PRMT5, PRNP, PRPF19, PRPF3, PRPF40A, PRPF6, PRPF8, PRPSAP2, PRR5, PRR5-ARHGAP8, PRRC2A, PRRC2B, PRSS21, PSAP, PSMA1, PSMA2, PSMA4, PSMA5, PSMA6, PSMA7, PSMB1, PSMB2, PSMB3,
PSMB4, PSMB5, PSMB6, PSMB7, PSMC3, PSMC4, PSMC5, PSMD1, PSMD11, PSMD13, PSMD14, PSMD2, PSMD3, PSMD4, PSMD6, PSMD8, PSMD9, PSME2, PSMF1, PSMG1, PTBP1, PTCD1, PTGES3, PTMS, PTOV1,
PTPA, PTPMT1, PTPN1, PTPN11, PTPN18, PTPN23, PTPRA, PTPRS, PTTG1, PUF60, PUM1, PUSL1, PVT1, PYCR1, PYCR2, PYGO2, PYM1, PYURF, QARS1, QPRT, QSOX1, QSOX2, R3HDM4, RAB11A, RAB1B,
RAB23, RAB31, RAB35, RAB3IL1, RAB5C, RAB5IF, RABL6, RAC1, RAC3, RACK1, RAD23A, RAD23B, RAE1, RALGDS, RALY, RAN, RANBP1, RANGAP1, RAP1B, RARS1, RASSF1, RASSF5, RAVER1, RBBP4, RBBP5,
RBBP7, RBFOX2, RBIS, RBM14, RBM14-RBM4, RBM15, RBM18, RBM22, RBM26, RBM3, RBM39, RBM4, RBM42, RBM8A, RBMXL1, RBPJ, RBSN, RBX1, RCC1, RCC2, RCN3, REEP4, REEP6, RELA, REPIN1,
RETREG2, REX1BD, REXO1, REXO2, RFC5, RFLNA, RFWD3, RFXANK, RHAG, RHOA, RHOC, RHOT2, RMND5B, RNASE1, RNASEH2A, RNASEK, RNASEK-C17orf49, RNF10, RNF145, RNF167, RNF187, RNF19B, RNF24, RNF40, RNF44,
RNF5, RNH1, RNPEP, RNPS1, ROMO1, RPF1, RPL10, RPL10A, RPL10P16, RPL11, RPL12, RPL13, RPL13A, RPL14, RPL15, RPL17, RPL17-C18orf32, RPL18, RPL18A, RPL18AP3, RPL19, RPL21, RPL22, RPL22L1, RPL23,
RPL23A, RPL24, RPL26, RPL27, RPL27A, RPL28, RPL29, RPL30, RPL31, RPL32, RPL34, RPL35, RPL35A, RPL36, RPL36A, RPL36A-HNRNPH2, RPL36AL, RPL37, RPL37A, RPL38, RPL39, RPL39L, RPL39P3, RPL4, RPL41,
RPL41P2, RPL5, RPL6, RPL7, RPL7A, RPL7L1, RPL8, RPL9, RPLP0, RPLP1, RPLP2, RPN1, RPN2, RPP21, RPS10, RPS10-NUDT3, RPS11, RPS12, RPS13, RPS14, RPS15, RPS15A, RPS16, RPS17, RPS18,
RPS19, RPS19BP1, RPS2, RPS20, RPS21, RPS23, RPS24, RPS25, RPS26, RPS27, RPS27A, RPS27L, RPS28, RPS29, RPS3, RPS3A, RPS3P3, RPS4X, RPS5, RPS6, RPS6KA1, RPS6KB2, RPS7, RPS8, RPS9,
RPSA, RPUSD3, RRBP1, RRM1, RRP1, RRP1B, RSKR, RSL1D1, RSL24D1, RTCB, RTF2, RTN3, RTN4, RUSC1, RUSF1, RUVBL1, RUVBL2, S100A11, S100A13, SACK1A, SAMD1, SAMD4B, SAMD5, SAMHD1, SAMSN1,
SAP18, SARNP, SARS1, SAT1, SCAF1, SCAMP3, SCAND1, SCAP, SCD, SCFD2, SCP2, SDF2L1, SDF4, SDHB, SEC11A, SEC13, SEC16A, SEC24C, SEC31A, SEC61A1, SEC61G, SEH1L, SELENOH, SELENOK, SELENON,
SEM1, SEMA4C, SENP3, SENP3-EIF4A1, SEPTIN5, SERBP1, SERF2, SERINC3, SERP1, SERPINB6, SERPINH1, SET, SETD5, SF1, SF3A1, SF3A2, SF3A3, SF3B1, SF3B2, SF3B3, SF3B4, SF3B5, SF3B6, SFT2D2, SFXN4,
SFXN5, SGTA, SH3BGRL3, SHARPIN, SHISA5, SHMT2, SIGIRR, SIGMAR1, SKIC2, SKP1, SLC17A7, SLC1A5, SLC20A1, SLC25A1, SLC25A10, SLC25A11, SLC25A17, SLC25A3, SLC25A37, SLC25A39, SLC25A5, SLC25A6, SLC26A5, SLC29A1, SLC2A1,
SLC2A4RG, SLC35A4, SLC38A5, SLC39A1, SLC39A3, SLC39A7, SLC3A2, SLC43A3, SLC44A2, SLC48A1, SLC4A2, SLC50A1, SLC52A2, SLC5A6, SLC6A8, SLC71A2, SLC7A5, SMAP2, SMARCA4, SMARCC1, SMARCC2, SMARCD1, SMARCD2, SMC1A, SMCHD1,
SMDT1, SMG5, SMG7, SMIM1, SMIM29, SMIM7, SMS, SMU1, SNCG, SND1, SNF8, SNHG16, SNHG25, SNHG29, SNHG32, SNHG5, SNHG6, SNHG8, SNRNP200, SNRNP25, SNRNP40, SNRNP70, SNRPA, SNRPB, SNRPC,
SNRPD1, SNRPD2, SNRPD3, SNRPE, SNRPF, SNX17, SOD1, SON, SOX12, SPAG5, SPATC1L, SPCS1, SPCS3, SPN, SQLE, SQSTM1, SRA1, SREBF2, SRGN, SRI, SRM, SRP14, SRP19, SRP68, SRP72,
SRPK1, SRPRA, SRRM2, SRRT, SRSF2, SRSF3, SRSF4, SRSF5, SRSF9, SSB, SSBP1, SSBP3, SSBP4, SSR3, SSR4, SSU72, ST20-MTHFS, ST6GALNAC4, ST6GALNAC6, STARD7, STARD8, STAT3, STAT5A, STAT5B, STIM1,
STIP1, STK11, STMN1, STMP1, STOML2, STT3A, STT3B, STUB1, STX16, STX16-NPEPL1, STXBP1, STXBP2, SUFU, SUMF2, SUMO2, SUMO3, SUN1, SUPT16H, SUPT4H1, SUPT5H, SURF4, SUZ12, SVBP, SWI5, SYMPK,
SYNGR2, SYNGR3, SYPL1, TACC3, TACO1, TADA3, TAF10, TAF15, TAF9, TAGLN2, TALDO1, TAOK2, TAPBP, TASOR, TATDN1, TBC1D10B, TBL1X, TBPL1, TCF20, TCF3, TCF4, TCOF1, TCP1, TEAD3, TECR,
TELO2, TEX261, TFR2, TGFB1, TGFBR3, TGIF2-RAB5IF, THAP7, THRAP3, THSD8, TIAL1, TIMM10, TIMM13, TIMM17B, TIMM23, TIMM44, TIMM50, TIMP1, TIPRL, TK1, TKT, TLE5, TLN1, TM9SF2, TM9SF3, TMA7,
TMBIM1, TMBIM6, TMC6, TMCO1, TMED1, TMED7, TMED7-TICAM2, TMED9, TMEM101, TMEM106C, TMEM120A, TMEM132D-AS1, TMEM141, TMEM14C, TMEM160, TMEM163, TMEM181, TMEM201, TMEM203, TMEM209, TMEM219, TMEM223, TMEM245, TMEM250, TMEM256,
TMEM256-PLSCR3, TMEM258, TMEM41A, TMEM59, TMEM63B, TMEM9, TMOD1, TMSB10, TMUB1, TMX1, TMX2, TNFAIP2, TNFRSF1B, TNFSF9, TNNT1, TNPO2, TNRC6B, TOMM20, TOMM22, TOMM40, TOMM6, TOMM7, TONSL, TOP1MT, TPD52L2,
TPGS2, TPI1, TPM3, TPM4, TPP1, TPR, TPST2, TPT1, TPX2, TRA2A, TRA2B, TRAF4, TRAF7, TRAP1, TRAPPC3, TRAPPC4, TRIAP1, TRIB3, TRIM24, TRIM27, TRIM28, TRIM33, TRIM39-RPP21, TRIM41, TRIM44,
TRIM52-AS1, TRIOBP, TRIR, TRMT10C, TRMT112, TRPC4AP, TRUB2, TSC22D4, TSEN34, TSKU, TSLIG3B, TSLIG3C, TSN, TSNAX, TSNAX-DISC1, TSPAN4, TSR3, TTLL12, TTLL4, TUBA1B, TUBA1C, TUBA4A, TUBB, TUBB2A, TUBB4B,
TUFM, TUG1, TXN, TXN2, TXNIP, TXNL1, TXNL4A, TXNRD1, TYMS, U2AF2, UAP1, UBA1, UBA2, UBA52, UBAC1, UBALD2, UBB, UBBP4, UBC, UBE2A, UBE2B, UBE2D2, UBE2D3, UBE2E1, UBE2E3,
UBE2G2, UBE2I, UBE2L3, UBE2M, UBE2O, UBE2R2, UBE2S, UBE2T, UBE2V2, UBE2Z, UBE3A, UBL4A, UBL5, UBP1, UBQLN1, UBR4, UBTF, UBXN1, UBXN2A, UCP2, UFC1, UGCG, UGGT1, UHMK1, UNC119,
UNC13D, UNC45A, UPF1, UQCC2, UQCC3, UQCC6, UQCR10, UQCR11, UQCRB, UQCRC1, UQCRC2, UQCRH, UQCRQ, URGCP-MRPS24, UROD, USF2, USO1, USP10, USP11, USP14, USP16, USP20, USP25, USP39, USP48,
USP7, UTP20, UXT, VAMP2, VAMP8, VAPA, VAPB, VARS1, VARS2, VASP, VAT1, VCL, VCP, VDAC2, VDAC3, VEGFB, VIM, VKORC1, VPS25, VPS26A, VPS28, VPS35, VPS4A, VPS51, VTI1B,
WAC, WARS1, WASF2, WBP2, WDR13, WDR18, WDR45, WDR46, WDR6, WDR83OS, WDTC1, WEE1, WIPI2, WNK1, WRNIP1, WSB1, WWP2, XBP1, XPO1, XRCC3, XRCC5, XTBD1, YBX1, YDJC, YIF1A,
YIF1B, YIPF2, YKT6, YME1L1, YWHAB, YWHAG, YWHAH, YY1, ZBED6, ZBTB7B, ZC3H11A, ZC3H18, ZC3HAV1, ZCCHC7, ZCCHC9, ZCRB1, ZFAS1, ZFC3H1, ZFP36L1, ZFP36L2, ZMAT2, ZMYND19, ZMYND8, ZNF146, ZNF24,
ZNF281, ZNF282, ZNF395, ZNF410, ZNF428, ZNF496, ZNF581, ZNF593, ZNF644, ZNF664, ZNF692, ZNF749, ZNF768, ZNF775, ZNF787, ZNF865, ZNHIT1, ZNRD2, ZNRF1, ZWINT, ZYX
